Transcription factor: ZNF805 (zinc finger protein 805)
Species: Homo sapiens
Database: ChEA3 tissue library, colon
Content: genes co-expressed with the factor in samples of this tissue

Co-expressed genes (300):
ZKSCAN2, ZNF699, IWS1, PALB2, ZNF460, ZNF184, STAG3L4, ZBED6, BARD1, RBAK, CSNK1A1, AC009487.6, C5orf34, NBAS, KANSL1L, PDHX, TEC, NOL10, ARK2N, USP32, WRN, CEP350, ZNF35, DENND6A, CHUK,
ZBED8, FDXACB1, OPA1, ZNF782, LINC02693, HELZ, RANBP2, FRS2, APC, MLH3, USP42, ZNF324B, CCNH, ZBTB35, RO60, MED20, RFESD, TAF2, AQR, RLIM, CTD-3092A11.1, ZNF721, ERCC6L2, BDP1, TOPORS,
HECTD1, WAPL, AC096949.1, TYW1, CRYBG3, ZNF623, RIC1, ZBED8L, APLF, CHD8, AKAP10, SMG8, ZNF248, RBBP8, TAOK1, RAB11FIP2, RC3H2, ACVR2A, DYNC1H1, TRMT5, TRIM33, EIF4BP9, ZRANB1, RAD50, VWA8,
HELQ, BAG5, FBXO45, KLHL42, USP45, RIF1, ZNF587B, SBNO1, AHCTF1, RIOK2, TULP4, BAG4, TADA1, HNRNPLL, STX6, ZNF800, IDE, TAF1, ZFX, BIRC6, NKAPL, RLF, ZZZ3, NUDT13, MORC3,
SDE2, AL109923.1, MGA, ZNF343, UBR1, TASOR2, GAN, RP11-195F19.5, ZFP1, RBM14-RBM4, GET1, BCLAF1, MAK16, RP11-541E12.1, CEP170P1, UTP20, B3GALNT2, OBI1, UBA6, SUPT20HL2, SMARCA5, ZNF644, H2BC20P, ZNF484, ALMS1,
CDK12, MED13, FBXL4, THUMPD2, CLASP1, RAPGEF6, RP11-209A2.1, ICE1, ZCCHC7, FOXO3B, TNPO1, EFL1, HAPLN2, RNF169, CIMIP2B, NPM1P26, AC037459.4, RPL37AP1, HBS1L, MIS18BP1, PRMT9, GAS2L3, UBE3A, ZNF616, ASCC3,
UBE2F-SCLY, KPNA6, BBX, TGS1, GAPVD1, NAA35, HIGD2B, LRP6, TGDS, DHX8, PDS5A, TRIP12, CTD-2083E4.5, TPR, SPMAP2L, EPC2, CEP192, PHF3, GTF3C3, ABHD5, WASHC4, ZNF510, ZBTB41, NLRP14, TLK2,
RELL1, MTREX, WDR7, ZNF451, NSD1, SCLT1, CORO6, POLR1F, CHEK1, APPL1, U91328.2, RRP8, TTC21B, ZBTB24, ZFYVE9, SIKE1, ZNF570, MYO9A, INVS, HNRNPA1P36, VPS41, ZNF443, FANCM, AGGF1, ZNF441,
REST, KLHL8, ZMYM4, NBPF26, NEDD1, RFC1, ZNF407, UHMK1, BLTP3B, RAP2CP1, RP5-1021I20.4, DYRK1A, RAB3GAP2, ARHGAP5, PLEKHA8, KDM5A, MIB1, MAN1A2, USP24, TRMT10A, CDC42BPA, MAPK6P3, PDZD8, KNL1, ZMYM1,
TATDN2P2, SLF2, ZNF148, BBS12, NGF, AP4E1, AGO1, BRD10, LTN1, ROCK1, PMS2P2, ARID2, ZNF525, SMARCC1, TTC3, ZNF12, PPP6R3, KIF5B, MTMR12, CREB1, RPS6KB1, ATAD5, PTPN11, LCORL, STAG1,
HSPA12A, TMX2P1, PCM1, CEP120, SNAP47, EFCAB13, OSBPL8, THUMPD3, TPTE2P5, DICER1, GOLGA4, PIK3C2A, RSRC2, DCLRE1A, ZNF236, RPRD1A, MKLN1, RP11-174O3.3, RLIG1, ANAPC1, MSH3, RRN3, RBM15, RNGTT, ABHD17AP6,
SCAF8, ELP2, ARHGEF12, CDC40, C3orf38, BMS1, PARG, PARN, TSSK6, MFAP3, PPP4R2, NSFP1, TRIP11, EXOC8, ZNF286A, CEP295, MAP3K4, CBR4, CAND1, ZNF235, FAM185A, CEP290, CHD1, CLTC, ZNF146
